GO term: amino acid import across plasma membrane
Species: Saccharomyces cerevisiae S288C
Database: Gene Ontology annotations
Description: The directed movement of an amino acid from outside of a cell, across the plasma membrane and into the cytosol.
Identifier: GO:0089718
Synonyms: amino acid import into cell
Parent terms: is a amino acid transmembrane transport; is a import across plasma membrane
Child terms with annotated genes: serine import across plasma membrane (2); methionine import across plasma membrane (2); L-leucine import across plasma membrane (1)
Aspect: biological process
Evidence codes: IGI genetic interaction

Genes annotated directly (1):
- LYP1 (lysine permease): acts upstream of or within, IGI with AGP1, CAN1, GAP1, UGA4 PMID:40247776

Further genes annotated to more specific terms (5):
- BAP2 (branched-chain amino acid permease BAP2)
- MUP1 (Mup1p)
- MUP3 (Mup3p)
- GNP1 (glutamine permease GNP1)
- AGP1 (amino acid transporter AGP1)
